Gene list: H2AX complex I
Species: Homo sapiens
Database: Harmonizome dataset CORUM Protein Complexes
Link: http://mips.helmholtz-muenchen.de/genre/proj/corum/complexdetails.html?id=1226
Set type: protein complex
Association: protein-protein complex associations from curated complexes
Measurement: association by literature curation

Genes (7):
CALR H2BC26 H2AX DHX30 PARP1 HSPA5 NPM1
